L-lysine transmembrane transporter activity
Saccharomyces cerevisiae S288C, Gene Ontology annotations

Enables the transfer of L-lysine from one side of a membrane to the other. L-lysine is 2,6-diaminohexanoic acid.

Identifier: GO:0015189
Parent terms: is a basic amino acid transmembrane transporter activity; is a L-amino acid transmembrane transporter activity
Aspect: molecular function
Evidence codes: IBA biological aspect of ancestor; IMP mutant phenotype

Genes annotated directly (1):
- YPQ1 (cationic amino acid transporter): enables, IMP PMID:25229858

Genes annotated directly: enables, IBA (4):
- AVT5 (amino acid transporter)
- AVT6 (aspartate/glutamate transporter)
- AVT7 (Avt7p)
- YPQ2 (Ypq2p)
